GO term: alcohol-forming very long-chain fatty acyl-CoA reductase (NADP+) activity
Species: Homo sapiens
Database: Gene Ontology annotations
Description: Catalysis of the reaction: a very long-chain fatty acyl-CoA + 2 NADPH + 2 H+ = a very long-chain primary fatty alcohol + 2 NADP+ + CoA.
Identifier: GO:0080019
Synonyms: fatty acyl CoA reductase (alcohol-forming) activity; fatty acyl-CoA reductase (alcohol-forming) activity
Parent terms: is a oxidoreductase activity, acting on the aldehyde or oxo group of donors, NAD or NADP as acceptor
Aspect: molecular function
Evidence codes: IBA biological aspect of ancestor; IDA direct assay; IEA electronic annotation

Genes annotated directly (2):
- FAR1 (fatty acyl-CoA reductase 1): enables, IEA; IBA
- FAR2 (fatty acyl-CoA reductase 2): enables, IDA PMID:15220348; IEA; IBA
